Organism: Sus scrofa
Source: Gene Ontology annotations
Aspect: molecular function
Evidence codes: IBA biological aspect of ancestor; IEA electronic annotation

Genes annotated directly (2):
- WWP2 (WW domain containing E3 ubiquitin protein ligase 2): enables, IBA; IEA
- ZFPM1 (zinc finger protein, FOG family member 1): enables, IEA; IBA

Genes annotated directly: enables, IEA (122):
- AHR (aryl hydrocarbon receptor)
- ARNT (aryl hydrocarbon receptor nuclear translocator)
- ATF2 (activating transcription factor 2)
- ATF4 (activating transcription factor 4)
- BBS1 (Bardet-Biedl syndrome 1)
- BBS10 (Bardet-Biedl syndrome 10)
- BBS2 (Bardet-Biedl syndrome 2)
- BBS5 (Bardet-Biedl syndrome 5)
- BBS7 (Bardet-Biedl syndrome 7)
- BHLHE40 (basic helix-loop-helix family member e40)
- BHLHE41 (basic helix-loop-helix family member e41)
- CD34 (CD34 molecule)
- CEBPA (CCAAT enhancer binding protein alpha)
- CFP (complement factor properdin)
- CREB1 (cAMP responsive element binding protein 1)
- CREBBP (CREB binding protein)
- CRKL (CRK like proto-oncogene, adaptor protein)
- CTNNB1 (catenin beta 1)
- DACT1 (dishevelled binding antagonist of beta catenin 1)
- DAXX (death domain associated protein)
- DHX9 (DExH-box helicase 9)
- DMAP1 (DNA methyltransferase 1 associated protein 1)
- DNMT3A (DNA methyltransferase 3 alpha)
- DUSP26 (dual specificity phosphatase 26)
- EGR2 (early growth response 2)
- EP300 (E1A binding protein p300)
- EPAS1 (endothelial PAS domain protein 1)
- ETS1 (ETS proto-oncogene 1, transcription factor)
- ETS2 (ETS proto-oncogene 2, transcription factor)
- F1RTW1
- FBP1 (fructose-bisphosphatase 1)
- FOXC1 (forkhead box C1)
- GATA1 (GATA binding protein 1)
- GATA3 (GATA binding protein 3)
- GATA4 (GATA binding protein 4)
- GATA6 (GATA binding protein 6)
- GBX2 (gastrulation brain homeobox 2)
- GSC (goosecoid homeobox)
- GTF2A1 (general transcription factor IIA subunit 1)
- GTF2I (general transcription factor IIi)
- HAND1 (heart and neural crest derivatives expressed 1)
- HAND2 (heart and neural crest derivatives expressed 2)
- HCLS1 (hematopoietic cell-specific Lyn substrate 1)
- HDAC2 (histone deacetylase 2)
- HDAC5 (histone deacetylase 5)
- HDAC9 (histone deacetylase 9)
- HES1 (hes family bHLH transcription factor 1)
- HES6 (hes family bHLH transcription factor 6)
- HEY1 (hes related family bHLH transcription factor with YRPW motif 1)
- HEY2 (hes related family bHLH transcription factor with YRPW motif 2)
- HIF1A (hypoxia inducible factor 1 subunit alpha)
- HIF1AN (hypoxia inducible factor 1 subunit alpha inhibitor)
- HIPK2 (homeodomain interacting protein kinase 2)
- HIRA (histone cell cycle regulator)
- HMGA2 (high mobility group AT-hook 2)
- HNF4A (hepatocyte nuclear factor 4 alpha)
- HSPB1 (heat shock protein family B (small) member 1)
- ID2 (inhibitor of DNA binding 2)
- ISL1 (ISL LIM homeobox 1)
- JUN (Jun proto-oncogene, AP-1 transcription factor subunit)
- KDM1A (lysine demethylase 1A)
- KEAP1 (kelch like ECH associated protein 1)
- LDB1 (LIM domain binding 1)
- LHX3 (LIM homeobox 3)
- LMO2 (LIM domain only 2)
- MAD2L2 (mitotic arrest deficient 2 like 2)
- MED1 (mediator complex subunit 1)
- MIXL1 (Mix paired-like homeobox)
- MKKS (MKKS centrosomal shuttling protein)
- MLX (MAX dimerization protein MLX)
- MLXIPL (MLX interacting protein like)
- MTA1 (metastasis associated 1)
- MTA2 (metastasis associated 1 family member 2)
- MYOCD (myocardin)
- MYOD1 (myogenic differentiation 1)
- NCOA2 (nuclear receptor coactivator 2)
- NCOR1 (nuclear receptor corepressor 1)
- NEUROD1 (neuronal differentiation 1)
- NFE2L2 (NFE2 like bZIP transcription factor 2)
- NHLH2 (nescient helix-loop-helix 2)
- NKX2-1 (NK2 homeobox 1)
- NKX2-5 (NK2 homeobox 5)
- NR0B1 (nuclear receptor subfamily 0 group B member 1)
- PARP1 (poly(ADP-ribose) polymerase 1)
- PIAS2 (protein inhibitor of activated STAT 2)
- PITX2 (paired like homeodomain 2)
- POU1F1 (POU class 1 homeobox 1)
- POU4F1 (POU class 4 homeobox 1)
- POU5F1 (POU class 5 homeobox 1)
- PPARA (peroxisome proliferator activated receptor alpha)
- PPARGC1A (PPARG coactivator 1 alpha)
- PRKDC (protein kinase, DNA-activated, catalytic subunit)
- PRRX1 (paired related homeobox 1)
- RAD23B (RAD23 homolog B, nucleotide excision repair protein)
- RB1 (RB transcriptional corepressor 1)
- RBBP8 (RB binding protein 8, endonuclease)
- RBX1 (ring-box 1)
- SETD1A (SET domain containing 1A, histone lysine methyltransferase)
- SETD3 (SET domain containing 3, actin N3(tau)-histidine methyltransferase)
- SIN3A (SIN3 transcription regulator family member A)
- SMAD2 (SMAD family member 2)
- SMAD4 (SMAD family member 4)
- SOX17 (SRY-box transcription factor 17)
- SRF (serum response factor)
- STING1 (stimulator of interferon response cGAMP interactor 1)
- STK4 (serine/threonine kinase 4)
- TAL1 (TAL bHLH transcription factor 1, erythroid differentiation factor)
- TBK1 (TANK binding kinase 1)
- TBX20 (T-box transcription factor 20)
- TBX5 (T-box transcription factor 5)
- TBX6 (T-box transcription factor 6)
- TCF23 (transcription factor 23)
- TCF3 (transcription factor 3)
- TCF7L2 (transcription factor 7 like 2)
- TEAD3 (TEA domain transcription factor 3)
- TP53BP1 (tumor protein p53 binding protein 1)
- TP73 (tumor protein p73)
- TRIB1 (tribbles pseudokinase 1)
- TRIB2 (tribbles pseudokinase 2)
- UHRF2 (ubiquitin like with PHD and ring finger domains 2)
- ZBTB8A (zinc finger and BTB domain containing 8A)
- ZFPM2 (zinc finger protein, FOG family member 2)

Genes annotated directly: enables, IBA (4):
ANKRD1 ANKRD2 CDKN2D PSMD10

Further genes annotated to more specific terms (104):
ACTB, AIP, AKAP8, ANKRD42, ANXA4, ARID1A, ARID5A, BCAS3, BRD8, CALR, CDKN2A, CNOT1, COMMD8, CPNE1, CRY1, CRY2, CTDP1, DCAF1, DCAF13, DDX54, DLL1, DNAAF4, DNAJA1, DTX3L, ESR1,
FOXH1, FOXP3, GTF2B, GTF2H1, HDAC3, JUP, KDM3A, KDM4C, KDM5D, LATS1, LCOR, LEF1, LRIF1, MDFIC, MED12, MED13, MED16, MED17, MED30, MED4, MMS19, MTDH, NCOA1, NCOA3, NCOA7,
NFKBIA, NKX3-1, NOL4L, NPM1, NR0B2, NR1H4, NR1I2, NR4A1, NR4A2, NRIP1, NSD1, PADI2, PAGR1, PARP9, PDCD11, PPARGC1B, PRAME, PRMT2, PROX1, PSMA6, PTPRT, RARB, RARG, RELA, RNF14,
RNF25, RNF6, RXRA, SETD6, SMARCA4, SMARCB1, SMARCD3, SMARCE1, SNW1, SRARP, TACC1, TADA3, TAF10, TAF11, TAF4, TAF4B, TAF7, TCF21, THRAP3, TMF1, TOB2, TRIM24, TRIM68, TRIP4, VDR,
WIPI1, YWHAH, ZBTB7A, ZNF366

GO term: RNA polymerase II-specific DNA-binding transcription factor binding
Binding to a sequence-specific DNA binding RNA polymerase II transcription factor, any of the factors that interact selectively and non-covalently with a specific DNA sequence in order to modulate transcription.
Identifier: GO:0061629
Synonyms: RNA polymerase II sequence-specific DNA binding transcription factor binding; RNA polymerase II sequence-specific DNA-binding transcription factor binding
Parent terms: is a DNA-binding transcription factor binding
Child terms with annotated genes: nuclear receptor binding (87); aryl hydrocarbon receptor binding (4); Tat protein binding (8); NF-kappaB binding (20); NFAT protein binding (2); STAT family protein binding (5)
